growth hormone receptor signaling pathway via JAK-STAT
Homo sapiens, Gene Ontology annotations

The process in which STAT proteins (Signal Transducers and Activators of Transcription) are activated by members of the JAK (janus activated kinase) family of tyrosine kinases, following the binding of physiological ligands to the growth hormone receptor. Once activated, STATs dimerize and translocate to the nucleus and modulate the expression of target genes.

Identifier: GO:0060397
Synonyms: JAK-STAT cascade involved in growth hormone signalling pathway
Parent terms: is a growth hormone receptor signaling pathway
Aspect: biological process
Evidence codes: IBA biological aspect of ancestor; IDA direct assay; IEA electronic annotation; ISS sequence or structural similarity; TAS traceable author statement

Genes annotated directly (11):
- STAT5A (signal transducer and activator of transcription 5A): involved in, IBA; IEA
- STAT3 (signal transducer and activator of transcription 3): involved in, IDA PMID:12552091; ISS; IBA
- JAK3 (Janus kinase 3): involved in, TAS PMID:19290934; IBA
- STAT5B (signal transducer and activator of transcription 5B): involved in, IDA PMID:12552091; IBA; IEA
- STAT6 (signal transducer and activator of transcription 6): involved in, IBA
- GH1 (growth hormone 1): involved in, IDA PMID:12552091
- PTPN1 (protein tyrosine phosphatase non-receptor type 1): involved in, TAS
- LYN (LYN proto-oncogene, Src family tyrosine kinase): involved in, TAS
- TYK2 (tyrosine kinase 2): involved in, IBA
- JAK1 (Janus kinase 1): involved in, IBA
- JAK2 (Janus kinase 2): involved in, IDA (has input GHR) PMID:15690087; ISS; IBA; IEA
